Organism: Dictyostelium discoideum
Source: Gene Ontology annotations
Aspect: biological process
Evidence codes: IBA biological aspect of ancestor

Genes annotated directly (2):
- vps11 (7-fold repeat in clathrin and VPS proteins repeat-containing protein): involved in, IBA
- vps18 (7-fold repeat in clathrin and VPS proteins repeat-containing protein): involved in, IBA

Further genes annotated to more specific terms (51):
vps33 rabK1 prpf4B rtoA cluA ykt6 DDB_G0268452 vamp7B syn8A rabK2 sir2A syn16A rabL vti1A yipf5 vamp7A DDB_G0276227 sybB syn1A rabM DDB_G0294571 DDB_G0279731 vps39 syn16B DDB_G0283011
rabK3 cnrF DDB_G0275331 DDB_G0283831 DDB_G0269942 DDB_G0279823 sybA rabN1 syn8B rabN2 rab7B DDB_G0275765 vps41 syn5 syn7A vps16 syn10 DDB_G0293712 rab7A DDB_G0267590 pip5k3 DDB_G0285365 syn7B syn1B vti1B
vps8

GO term: organelle fusion
The creation of a single organelle from two or more organelles.
Identifier: GO:0048284
Parent terms: is a organelle organization
Child terms with annotated genes: mitochondrial fusion (1); organelle membrane fusion (46); vacuole fusion (10)
